Organism: Homo sapiens
Source: miEAA, NPInter mature

microRNAs (17):
hsa-miR-106a-3p, hsa-miR-106b-3p, hsa-miR-1306-3p, hsa-miR-151a-3p, hsa-miR-151b, hsa-miR-18a-3p, hsa-miR-18b-5p, hsa-miR-20b-3p, hsa-miR-219a-5p, hsa-miR-221-3p, hsa-miR-329-3p, hsa-miR-362-5p, hsa-miR-519d-3p, hsa-miR-526b-3p, hsa-miR-542-3p, hsa-miR-744-3p, hsa-miR-93-3p

microRNA set: NONHSAG012021
